Organism: Homo sapiens
Source: Enrichr library DisGeNET
Set type: genes associated with a disease
Resource: https://www.disgenet.org

Genes (26):
- IL23A (interleukin 23 subunit alpha)
- MPO (myeloperoxidase)
- VPS45 (vacuolar protein sorting 45 homolog)
- FLT1 (fms related receptor tyrosine kinase 1)
- CA2 (carbonic anhydrase 2)
- RN7SL263P (RNA, 7SL, cytoplasmic 263, pseudogene)
- FLT3 (fms related receptor tyrosine kinase 3)
- CD34 (CD34 molecule)
- SEC23B (SEC23 homolog B, COPII component)
- TNF (tumor necrosis factor)
- ABCG1 (ATP binding cassette subfamily G member 1)
- FGFR2 (fibroblast growth factor receptor 2)
- ABCA1 (ATP binding cassette subfamily A member 1)
- VEGFA (vascular endothelial growth factor A)
- IL6 (interleukin 6)
- TNFSF11 (TNF superfamily member 11)
- LBR (lamin B receptor)
- TSLP (thymic stromal lymphopoietin)
- KRAS (KRas proto-oncogene, GTPase)
- NPM1 (nucleophosmin 1)
- TET2 (tet methylcytosine dioxygenase 2)
- MAP2K7 (mitogen-activated protein kinase kinase 7)
- JAK2 (Janus kinase 2)
- IFNAR1 (interferon alpha and beta receptor subunit 1)
- CSF3 (colony stimulating factor 3)
- XPR1 (xenotropic and polytropic retrovirus receptor 1)

Gene list: Extramedullary Hematopoiesis (disorder)
